# (2R)-2-hydroxycarboxylate dehydrogenase activity

Organism: Macaca mulatta
Source: Gene Ontology annotations
Aspect: molecular function
Evidence codes: IEA electronic annotation

Catalysis of the activity: a (2R)-2-hydroxycarboxylate + FAD + H+ = a 2-oxocarboxylate + FADH2.

Genes annotated directly (1):
- LDHD (lactate dehydrogenase D): enables, IEA

Identifier: GO:0140174
Parent terms: is a (2R)-oxo-acid reductase activity
